# Myofibroblast, Bladder

Organism: Homo sapiens
Source: CellMarker 2.0
Tissue: Bladder
Condition: normal

Marker genes (1):
- ACTA2 (actin alpha 2, smooth muscle): experiment (PMID 31462402)

Cell Ontology: CL:0000186
Papers: Single-Cell Transcriptomic Map of the Human and Mouse Bladders. Journal of the American Society of Nephrology : JASN 2019 (PMID 31462402)
